Disease: cone-rod dystrophy 5
Species: Homo sapiens
Database: GenCC gene-disease validity submissions
Identifier: MONDO:0010969

Genes (1):
- PITPNM3 (PITPNM family member 3): strong (autosomal dominant, Labcorp Genetics (formerly Invitae)) PMID:6371601 PMID:17377520; limited (autosomal dominant, G2P)
